Set: PMC7400736 F4
Species: Homo sapiens
Database: Enrichr library PFOCR Pathways 2023
Study: PMC7400736
Set type: genes read from a pathway figure of a published paper
Resource: https://pfocr.wikipathways.org/

Genes (18):
IGFBP1, INSRR, IGFBP6, INSL6, PAPPA2, INS2, IGFBP2, RLN3, INSR, INS, IGF2, RLN2, IGFBP4, IGFBP3, RLN1, IGF1, INSL5, IGFBP5
